Organism: Rattus norvegicus
Source: Gene Ontology annotations
Aspect: biological process
Evidence codes: IBA biological aspect of ancestor; ISO sequence orthology

Genes annotated directly (1):
- Actc1 (actin, alpha, cardiac muscle 1): involved in, IBA; ISO

Further genes annotated to more specific terms (8):
Tpm1, LOC102551071, Tnnt2, Myh6, Myh7, Myh8, Myl6, Myl6l2

GO term: actin-myosin filament sliding
The sliding movement of actin thin filaments and myosin thick filaments past each other.
Identifier: GO:0033275
Parent terms: is a actin-mediated cell contraction
Child terms with annotated genes: muscle filament sliding (8)
